Organism: Canis lupus familiaris
Source: Gene Ontology annotations
Aspect: molecular function
Evidence codes: IBA biological aspect of ancestor

Genes annotated directly (2):
- SLC35D1 (solute carrier family 35 member D1): enables, IBA
- SLC35D2 (solute carrier family 35 member D2): enables, IBA

GO term: UDP-glucuronate transmembrane transporter activity
Enables the transfer of a UDP-glucuronic acid from one side of a membrane to the other. UDP-glucuronic acid is a substance composed of glucuronic acid in glycosidic linkage with uridine diphosphate.
Identifier: GO:0005461
Synonyms: UDP-glucuronic acid transmembrane transporter activity
Parent terms: is a pyrimidine nucleotide-sugar transmembrane transporter activity; is a carboxylic acid transmembrane transporter activity
